Gene set: LGALS1
Species: Homo sapiens
Database: Enrichr library BioPlex 2017
Set type: proteins that physically interact with the named protein or belong to its complex
Resource: http://bioplex.hms.harvard.edu/

Genes (24):
LAMP1, ICOSLG, FZD10, DDX19B, PECAM1, CD44, HEPACAM2, S1PR2, VASN, CDHR5, CD68, ICAM2, EFNB3, SIGLEC7, NTRK3, ALCAM, PTPRA, EREG, LINGO2, TYW3, SLAMF7, CHL1, VIPR2, LRFN4
